Organism: Homo sapiens
Source: Enrichr library Rare Diseases AutoRIF Gene Lists
Set type: genes associated with a disease
Resource: https://amp.pharm.mssm.edu/geneshot/

Genes (100):
- ALOX5AP (arachidonate 5-lipoxygenase activating protein)
- APC (APC regulator of Wnt signaling pathway)
- ARC (activity regulated cytoskeleton associated protein)
- ASL (argininosuccinate lyase)
- ATP6V1B2 (ATPase H+ transporting V1 subunit B2)
- BAD (BCL2 associated agonist of cell death)
- BAK1 (BCL2 antagonist/killer 1)
- BAX (BCL2 associated X, apoptosis regulator)
- BCL2 (BCL2 apoptosis regulator)
- BCL2L1 (BCL2 like 1)
- BCR (BCR activator of RhoGEF and GTPase)
- BOLL (boule RNA binding protein)
- C2 (complement C2)
- C5 (complement C5)
- C6 (complement C6)
- C7 (complement C7)
- CASP3 (caspase 3)
- CASP9 (caspase 9)
- CAST (calpastatin)
- CD14 (CD14 molecule)
- CD163 (CD163 molecule)
- CD34 (CD34 molecule)
- CD4 (CD4 molecule)
- CD53 (CD53 molecule)
- CD55 (CD55 molecule (Cromer blood group))
- CD68 (CD68 molecule)
- CDK4 (cyclin dependent kinase 4)
- CHI3L1 (chitinase 3 like 1)
- CKAP4 (cytoskeleton associated protein 4)
- COIL (coilin)
- COL6A3 (collagen type VI alpha 3 chain)
- COMT (catechol-O-methyltransferase)
- CRP (C-reactive protein)
- CSF1 (colony stimulating factor 1)
- CSF1R (colony stimulating factor 1 receptor)
- CTSL (cathepsin L)
- CXCR4 (C-X-C motif chemokine receptor 4)
- E2F6 (E2F transcription factor 6)
- FAS (Fas cell surface death receptor)
- GAL (galanin and GMAP prepropeptide)
- GAN (gigaxonin)
- GARS1 (glycyl-tRNA synthetase 1)
- GCG (glucagon)
- GSS (glutathione synthetase)
- HSPA8 (heat shock protein family A (Hsp70) member 8)
- IBSP (integrin binding sialoprotein)
- IGF1R (insulin like growth factor 1 receptor)
- IGFBP3 (insulin like growth factor binding protein 3)
- INHA (inhibin subunit alpha)
- INS (insulin)
- ITCH (itchy E3 ubiquitin protein ligase)
- KIN (Kin17 DNA and RNA binding protein)
- KIT (KIT proto-oncogene, receptor tyrosine kinase)
- KLHL27 (kelch like family member 27)
- KY (kyphoscoliosis peptidase)
- LAPTM5 (lysosomal protein transmembrane 5)
- LARS1 (leucyl-tRNA synthetase 1)
- MAL (mal, T cell differentiation protein (MAL blood group))
- MARCO (macrophage receptor with collagenous structure)
- MCC (MCC regulator of Wnt signaling pathway)
- MDM2 (MDM2 proto-oncogene)
- MITF (melanocyte inducing transcription factor)
- MKI67 (marker of proliferation Ki-67)
- MMP9 (matrix metallopeptidase 9)
- MOAP1 (modulator of apoptosis 1)
- MOS (MOS proto-oncogene, serine/threonine kinase)
- MTOR (mechanistic target of rapamycin kinase)
- MYOD1 (myogenic differentiation 1)
- MYOG (myogenin)
- NF1 (neurofibromin 1)
- NODAL (nodal growth differentiation factor)
- NTS (neurotensin)
- OSCAR (osteoclast associated Ig-like receptor)
- PALM (paralemmin)
- PANX2 (pannexin 2)
- PCNA (proliferating cell nuclear antigen)
- PIP (prolactin induced protein)
- POLE (DNA polymerase epsilon, catalytic subunit)
- POR (cytochrome p450 oxidoreductase)
- PTER (phosphotriesterase related)
- PTH (parathyroid hormone)
- PTHLH (parathyroid hormone like hormone)
- PTPN11 (protein tyrosine phosphatase non-receptor type 11)
- RAN (RAN, member RAS oncogene family)
- REN (renin)
- SATB2 (SATB homeobox 2)
- SH3BP2 (SH3 domain binding protein 2)
- SMARCB1 (SWI/SNF related BAF chromatin remodeling complex subunit B1)
- SOS1 (SOS Ras/Rac guanine nucleotide exchange factor 1)
- SPP1 (secreted phosphoprotein 1)
- SRI (sorcin)
- SRM (spermidine synthase)
- STAR (steroidogenic acute regulatory protein)
- STS (steroid sulfatase)
- TNF (tumor necrosis factor)
- TNFRSF11B (TNF receptor superfamily member 11b)
- TNFSF11 (TNF superfamily member 11)
- TP53 (tumor protein p53)
- TP63 (tumor protein p63)
- TRPM2 (transient receptor potential cation channel subfamily M member 2)

Set: Pigmented villonodular synovitis
